microRNA set: UBE2E3
Species: Homo sapiens
Database: miEAA, miRTarBase mature

microRNAs (15):
hsa-miR-100-5p hsa-miR-124-5p hsa-miR-16-2-3p hsa-miR-186-5p hsa-miR-195-3p hsa-miR-223-5p hsa-miR-297 hsa-miR-3662 hsa-miR-4639-5p hsa-miR-4783-5p hsa-miR-511-3p hsa-miR-567 hsa-miR-574-5p hsa-miR-6867-5p hsa-miR-933
